Organism: Homo sapiens
Source: HGNC gene groups

Members (7):
ADGRG5 ADGRG3 ADGRG2 ADGRG4 ADGRG7 ADGRG6 ADGRG1

Gene group: Adhesion G protein-coupled receptors, subfamily G (ADGRG)
Identifier: HGNC group 917
Parent terms: subgroup of Adhesion G protein-coupled receptors (ADGR)
